Organism: Rattus norvegicus
Source: Gene Ontology annotations
Aspect: molecular function
Evidence codes: IBA biological aspect of ancestor; IEA electronic annotation; ISO sequence orthology

Genes annotated directly (2):
- Dse (dermatan sulfate epimerase): enables, ISO
- Dsel (dermatan sulfate epimerase-like): enables, IBA; IEA; ISO

GO term: chondroitin-glucuronate 5-epimerase activity
Catalysis of the reaction: chondroitin D-glucuronate = dermatan L-iduronate.
Identifier: GO:0047757
Parent terms: is a racemase and epimerase activity, acting on carbohydrates and derivatives
